Disease: phencyclidine abuse
Species: Homo sapiens
Database: Rat Genome Database disease ontology annotations
Description: A substance abuse that involves the recurring use of phencyclidine (PCP) drugs despite negative consequences.
Identifier: DOID:5062
Synonyms: Angel Dust Abuse; PCP abuse; phencyclidine abuses; phencyclidine-related disorder; phencyclidine-related disorders; phencyclidine use disorder
Parent terms: is a substance abuse; is a substance-related disorder
Evidence codes: EXP inferred from experiment

Genes annotated directly (7):
- APOL2 (apolipoprotein L2): EXP from CTD PMID:17205118
- CALM1 (calmodulin 1): EXP from CTD PMID:17205118
- CALM2 (calmodulin 2): EXP from CTD PMID:17205118
- CAMK2B (calcium/calmodulin dependent protein kinase II beta): EXP from CTD PMID:17205118
- FDFT1 (farnesyl-diphosphate farnesyltransferase 1): EXP from CTD PMID:17205118
- GCC1 (GRIP and coiled-coil domain containing 1): EXP from CTD PMID:17205118
- SCARB1 (scavenger receptor class B member 1): EXP from CTD PMID:17205118
